# blood platelet disease

Organism: Danio rerio
Source: Alliance of Genome Resources disease annotations
Evidence codes: IEA electronic annotation

A blood coagulation disease that is characterized by an abnormal increase or decrease in platelets or platelet dysfunction.

Associated genes (10):
- cd36 (CD36 molecule (CD36 blood group)): implicated via orthology, IEA based on CD36 (Hsa)
- ephb2a (eph receptor B2a): implicated via orthology, IEA based on EPHB2 (Hsa)
- ephb2b (eph receptor B2b): implicated via orthology, IEA based on EPHB2 (Hsa)
- fli1 (Fli-1 proto-oncogene, ETS transcription factor): implicated via orthology, IEA based on FLI1 (Hsa)
- fli1rs (Fli-1 proto-oncogene, ETS transcription factor-related sequence): implicated via orthology, IEA based on FLI1 (Hsa)
- itgb3a (integrin subunit beta 3a): implicated via orthology, IEA based on ITGB3 (Hsa)
- itgb3b (integrin subunit beta 3b): implicated via orthology, IEA based on ITGB3 (Hsa)
- tbxa2r (thromboxane A2 receptor): implicated via orthology, IEA based on TBXA2R (Hsa)
- tpm4a (tropomyosin 4a): implicated via orthology, IEA based on TPM4 (Hsa)
- tpm4b (tropomyosin 4b): implicated via orthology, IEA based on TPM4 (Hsa)

Further genes annotated to more specific terms (191):
jak2b, tfpia, hps4, im:7151449, mhc2dab, dnmt3aa, orai1a, src, cd86, tuba8l3, ptprja, calr, tuba7l, tuba1b, kdsr, ccl35.2, cd40lg, dnmt3bb.2, brip1, dbr1, orai1b, cfhl2, rab38a, cd40, fez2b,
ap3b1b, ap3b1a, calr3a, c3a.6, ccl38.1, itpa, cfbl, gp9, myh11a, lyst, tubb4bb, c3a.4, rab38b, hp, plat, tubb4bl, dtnbp1a, dock7, prkacab, ptprjb.2, tgfb1a, bloc1s4, hbl2, zrsr2, cfi,
itga2b, ccz1, tubb2, f3a, dnmt3bb.3, thpo, cxcr4b, mpl, pecam1a, ccl38.6, wasb, il10, mthfr, dpydb, kxd1, fad, vcam1b, plaua, ap3d1, proca, ptpn22, zgc:65894, tuba2, bloc1s1, f7i,
il1b, abcc2, rasgrp2, f7, c3b.1, hbl1, thbd, myh9b, dnmt3ba, cpb2, nos2b, jam3b, f3b, mhc2dgb, fas, c3b.2, bloc1s5, bfb, c1galt1c1, sall4, serpine1, gstm.1, hps1, jam3a, vcam1a,
fyb1b, ikzf5, rap1b, tuba8l5, myh14, c3a.1, ptprjb.1, stim1b, il6, vps33a, cxcr4a, nbeal2, bloc1s2, il1rl1, gp1bb, tnfa, f2, mhc2dbb, hps5, nos2a, mastl, dtnbp1b, hps3, myb, cfhl1,
hbl4, wasa, gstm.2, il1fma, actb2, cycsa, tuba1a, myh9a, adamts13, f8, arpc1b, myh11b, gale, rabggta, rab27a, tubb5, gfi1b, tubb1, etv6, c3a.3, itga2.2, snapin, ccl35.1, il4, mbl2,
fgg, gne, tuba8l4, mhc2dcb, tuba8l2, bloc1s6, rbm8a, mhc2d8.45b1, sh2b3, gata1b, cfb, vwf, pla2g7, actn1, dnmt3bb.1, plaub, pecam1b, tuba4l, fez1, tgfb1b, cycsb, dnmt3ab, tubb2b, tnfb, jak2a,
myh10, cfhl5, actb1, p2ry12, itga2.3, stim1a, dpyda, rab27b, stt3b, c3a.2, tubb4ba, tuba5, slc7a11, bloc1s3, gata1a, cfh

Identifier: DOID:2218
Synonyms: blood platelet disorder; blood platelet disorders; platelet disorder; platelet-type bleeding disorder; thrombocytopathy
Parent terms: is a hemorrhagic disease
Child terms with annotated genes: Stormorken syndrome (4); MYH-9 related disease (6); platelet-type bleeding disorder 16 (3); platelet-type bleeding disorder 8 (1); gray platelet syndrome (2); platelet-type bleeding disorder 10 (2); platelet-type bleeding disorder 19 (1); platelet-type bleeding disorder 17 (1); Quebec platelet disorder (2); platelet-type bleeding disorder 18 (1); platelet-type bleeding disorder 15 (1); immunodeficiency 71 (1); X-linked dyserythropoietic anemia (2); von Willebrand's disease (8); thrombocytopenia (143); Bernard-Soulier syndrome (3); Glanzmann thrombasthenia 1 (5); platelet storage pool deficiency (32); thrombocytosis (15)
